MARK2 (microtubule affinity regulating kinase 2)
Homo sapiens, PTMsigDB

Category: kinase substrate sites curated by PhosphoSitePlus

Substrates and sites (17):
- ARHGEF2 (Rho/Rac guanine nucleotide exchange factor 2): S186; S143; S172; S885; S959
- BAIAP2 (BAR/IMD domain containing adaptor protein 2): S366
- DLG4 (discs large MAGUK scaffold protein 4): S561
- EIF2S1 (eukaryotic translation initiation factor 2 subunit alpha): S52
- FEZ1 (fasciculation and elongation protein zeta 1): S58
- HDAC4 (histone deacetylase 4): S246
- HDAC5 (histone deacetylase 5): S259
- HDAC7 (histone deacetylase 7): S155
- KIF13B (kinesin family member 13B): S1410; S1381
- MAPT (microtubule associated protein tau): S262; S324; S356
- MARK2 (microtubule affinity regulating kinase 2): S400
- PARD3 (par-3 family cell polarity regulator): S873; S144
- PINK1 (PTEN induced kinase 1): T313
- RAB11FIP1 (RAB11 family interacting protein 1): S234
- RAB11FIP2 (RAB11 family interacting protein 2): S227
- RNF41 (ring finger protein 41): S254
- UTRN (utrophin): S1258
